Organism: Xenopus tropicalis
Source: Alliance of Genome Resources disease annotations
Further genes annotated only to more specific terms: 1427
Evidence codes: IEA electronic annotation

Associated genes (3):
- fgfr1 (fibroblast growth factor receptor 1): implicated via orthology, IEA based on FGFR1 (Hsa)
- bmp4 (bone morphogenetic protein 4): implicated via orthology, IEA based on Bmp4 (Mmu)
- bhlha9 (basic helix-loop-helix family member a9): implicated via orthology, IEA based on BHLHA9 (Hsa)

Disease: physical disorder
A disease that has material basis in a genetic abnormality, error with embryonic development, infection or compromised intrauterine environment.
Identifier: DOID:0080015
Synonyms: congenital disorder
Parent terms: is a disease
Child terms with annotated genes: congenital hypothyroidism (40); congenital stationary night blindness (16); visceral heterotaxy (54); congenital adrenal insufficiency (1); congenital muscular dystrophy (33); orofacial cleft (71); congenital generalized lipodystrophy (7); severe congenital neutropenia (16); primary congenital glaucoma (6); congenital bile acid synthesis defect (6); congenital intrinsic factor deficiency (1); congenital adrenal hyperplasia (9); spondyloepiphyseal dysplasia with congenital joint dislocations (1); renal-hepatic-pancreatic dysplasia (2); omphalocele (1); agnathia-otocephaly complex (4); congenital stromal corneal dystrophy (1); lethal congenital contracture syndrome (13); congenital chylothorax (2); congenital hereditary endothelial dystrophy of cornea (1); autosomal recessive congenital ichthyosis (36); congenital central hypoventilation syndrome (5); T-cell immunodeficiency, congenital alopecia, and nail dystrophy (1); congenital diarrhea (19); immune dysregulation, neurodevelopmental defects, and colitis (1); neural tube defect (47); Compton-North congenital myopathy (1); congenital myopathy 4A (1); congenital fibrosis of the extraocular muscles (11); bladder exstrophy-epispadias-cloacal exstrophy complex (1); cleft palate-lateral synechia syndrome (1); multiple congenital anomalies-hypotonia-seizures syndrome (4); nonsyndromic congenital nail disorder (3); caudal regression syndrome (1); autosomal dominant congenital deafness with onychodystrophy (1); arthrogryposis multiplex congenita (63); lethal congenital glycogen storage disease of heart (2); congenital amegakaryocytic thrombocytopenia (2); developmental and epileptic encephalopathy 117 (1); congenital hypotrichosis with juvenile macular dystrophy (1); congenital mirror movement disorder (4); palmoplantar keratoderma and congenital alopecia 1 (1); congenital leptin deficiency (1); epidermolysis bullosa with congenital localized absence of skin and deformity of nails (1); large congenital melanocytic nevus (2); congenital contractural arachnodactyly (1); congenital sucrase-isomaltase deficiency (1); congenital lactase deficiency (1); cryptophthalmia (5); congenital bilateral absence of vas deferens (2); MLS syndrome (2); severe congenital encephalopathy due to MECP2 mutation (1); congenital megabladder (1); blepharophimosis (5); Klippel-Feil syndrome (4); imperforate anus (18); hypospadias (21); gastroschisis (5); polydactyly (38); congenital toxoplasmosis (1)
